Disease: Sacroiliitis
Species: Rattus norvegicus
Database: Rat Genome Database disease ontology annotations
Description: Inflammation of the SACROILIAC JOINT. It is characterized by lower back pain, especially upon walking, fever, UVEITIS; PSORIASIS; and decreased range of motion. Many factors are associated with and cause sacroiliitis including infection; injury to spine, lower back, and pelvis; DEGENERATIVE ARTHRITIS; and pregnancy.
Identifier: DOID:9006570
Synonyms: pyogenic sacroiliitis; septic sacroiliitis
Parent terms: is a arthritis
Evidence codes: ISO sequence orthology

Genes annotated directly (1):
- Pomc (proopiomelanocortin): ISO from CTD PMID:19533139
